microRNA set: high-density lipoprotein particle clearance
Species: Homo sapiens
Database: miEAA, miRPathDB GO Biological process mature

microRNAs (2):
hsa-miR-140-5p hsa-miR-199a-5p
